Organism: Drosophila melanogaster
Source: Gene Ontology annotations
Aspect: biological process
Evidence codes: IEA electronic annotation; IMP mutant phenotype

Genes annotated directly (3):
- amon (amontillado): involved in, IEA
- betaTub60D (beta-Tubulin at 60D): involved in, IMP PMID:11333234
- tutl (turtle): involved in, IMP PMID:11312296

Further genes annotated to more specific terms (49):
Adf1, CalpA, caz, CCKLR-17D1, dj-1beta, dpn, drpr, Dsk, Eaat1, EcR, Fmr1, FMRFa, FMRFaR, for, G9a, Gad1, Hug, Ilp2, Ilp4, Itpr, Khc, klu, lov, MsR2, Nlg2,
NPF, NPFR, Orc3, pain, park, Pi3K92E, Pkd2, ppk, ppk26, RanBPM, S6k, sbb, Sh, Shab, shi, Smn, sNPF, SPARC, Syt1, Tbh, Tmc, tn, Trhn, unc-104

GO term: larval behavior
Behavior in a larval form of an organism, an immature organism that must undergo metamorphosis to assume adult characteristics.
Identifier: GO:0030537
Synonyms: larval behaviour
Parent terms: is a behavior
Child terms with annotated genes: larval locomotory behavior (35); larval feeding behavior (18); larval foraging behavior (1)
